naratriptan
Homo sapiens, DrugCentral

Targets (5):
- HTR1A (5-hydroxytryptamine receptor 1A): pKi 7.35; gpcr
- HTR1B (5-hydroxytryptamine receptor 1B): agonist; mechanism of action; pKi 8.48; gpcr
- HTR1D (5-hydroxytryptamine receptor 1D): agonist; mechanism of action; pEC50 8.796; gpcr
- HTR1E (5-hydroxytryptamine receptor 1E): agonist; pKi 7.7; gpcr
- HTR1F (5-hydroxytryptamine receptor 1F): agonist; pKi 8.2; gpcr
